Single cell expression cluster 39: Syncytiotrophoblasts - Placental homeostasis & endocrine signal
Homo sapiens, Human Protein Atlas

Genes (189):
UBE2I, KAT5, PRCC, PSMD1, ABCB8, ZNF554, YTHDF2, LGALS8, PSMB4, ASNSD1, ZNF211, ERVFRD-1, MTNR1B, PSMB2, GABARAPL1, CCNQ, PSMD11, PRKCZ, LGALS16, KRABD5, NSMCE4A, AP2A1, HNRNPH2, RLN2, NECTIN3,
STRAP, PGBD2, OTUB1, NAB2, CEBPA, OR52E5, SIN3B, DDX28, DPEP2NB, RBM42, HIBADH, RBM18, KCNN4, ZNF703, CMAS, TBX3, GDE1, ATP10D, LYRM2, MAN1A2, UMPS, LGALS13, NOTO, SLC12A4, PSMB6,
TTC7B, PHLDA2, PIP4P1, NPB, PSMD3, NFYB, SGTA, PSMC3, RHOBTB1, TXNDC9, ZMAT2, FAM184A, INSL4, SRP68, BLTP2, MBD3, ZNF77, GPR87, IGSF5, NECTIN4, PSMB7, FHDC1, ACTR1A, DVL2, EIF4G2,
ACOX3, TFAP2A, PSMC2, TLK1, TIGD2, DPM1, ABCF3, ARG2, PGF, SLC2A1, ERVV-1, PAQR9, TDG, TOR2A, RNASEH2C, WIPI2, RRAGC, PSMD7, TOX4, RAB9A, PTPN21, GULP1, SLC40A1, COMMD1, MTHFS,
SECISBP2L, GADD45G, OVOL1, PSMD2, KRT23, C10orf95, MAFK, DHX36, EIF2B2, UFD1, SLC52A1, SLC10A3, SPAG7, SELENOT, GREM2, BCORL1, CDKN1C, ERVW-1, MRPL49, DAP3, TUSC3, CYP19A1, TDRP, SLC66A1, SIAH1,
KRTAP19-5, TIMM17A, TEAD3, CCNDBP1, ZNF672, EPHB4, EIF2S2, MCRS1, SLC22A11, ST3GAL4, MOB4, SERTAD3, PSMD14, PSMB1, ATG9B, C11orf58, GSTA3, PSMB3, CDK2, VCP, KIAA0040, PSMA7, ERVV-2, ATP6V1E1, PSMC4,
GPKOW, HDAC5, HSPB8, TRNAU1AP, SNRPB2, SCYL1, SLC38A9, ARFGAP2, CLPTM1, ACTR6, KRTAP19-1, ZNF488, CGA, PSMD4, PSMD13, BCL7B, SCAP, TMUB2, MAP1LC3A, CDC23, ZNF114, SLC68A1, PRR9, BTG3, PSMA5,
CALHM4, PSMA3, DPRX, TCAF2C, DCTN6, CRYBA1, PAPOLA, DACT2, UBE2A, MLF2, AKR1B15, TACC2, MFAP1, TMEM106B
